oligosaccharide catabolic process
Mus musculus, Gene Ontology annotations

The chemical reactions and pathways resulting in the breakdown of oligosaccharides, molecules with between two and (about) 20 monosaccharide residues connected by glycosidic linkages.

Identifier: GO:0009313
Synonyms: oligosaccharide breakdown; oligosaccharide catabolism; oligosaccharide degradation
Parent terms: is a oligosaccharide metabolic process; is a carbohydrate catabolic process
Child terms with annotated genes: disaccharide catabolic process (4)
Aspect: biological process
Evidence codes: IBA biological aspect of ancestor; IDA direct assay; IEA electronic annotation; IMP mutant phenotype; ISO sequence orthology; ISS sequence or structural similarity

Genes annotated directly (9):
- Man2b2 (mannosidase 2, alpha B2): involved in, IEA
- Ctbs (chitobiase): involved in, IBA; ISO; IEA
- Neu1 (neuraminidase 1): involved in, ISS; IBA; IEA; ISO
- Hexb (hexosaminidase B): acts upstream of or within, IMP (occurs in CNS neuron (sensu Vertebrata); occurs in cerebral cortex) PMID:10021458; IMP (occurs in Purkinje cell; occurs in cerebellum Purkinje cell layer) PMID:10021458; IMP (occurs in liver) PMID:10021458; IMP (occurs in thalamus) PMID:10021458; 3 more
- Man2c1 (mannosidase, alpha, class 2C, member 1): involved in, IBA
- Neu3 (neuraminidase 3): involved in, IBA; IEA; ISO
- Neu4 (sialidase 4): involved in, ISS; IBA; IEA; ISO
- Gm2a (GM2 ganglioside activator protein): acts upstream of or within, IMP PMID:9584189
- Neu2 (neuraminidase 2): involved in, IDA PMID:10713120; ISS; IBA; IEA; 1 more

Further genes annotated to more specific terms (4):
- Mgam (maltase-glucoamylase)
- Lct (lactase)
- Sis (sucrase isomaltase)
- Treh (trehalase (brush-border membrane glycoprotein))
